inferior clamp
Drosophila melanogaster, FlyBase phenotype annotations (phenotypic class, or the anatomical structure affected)

Inferior (ventral) part of the clamp, between the pedunculus and the central complex. It is located below the superior ellipsoid commissure (SEC) and superior arch commissure (SAC).

Identifier: FBbt:00040049
Synonyms: DMP; ICL; IPv; ventral inferior protocerebrum
Parent terms: is a synaptic neuropil subdomain; part of clamp

Genes whose perturbation gives this phenotype (1):
- inc (insomniac): inc<f00285> PMID:38498719
